L-proline transmembrane transporter activity
Sus scrofa, Gene Ontology annotations

Enables the transfer of L-proline from one side of a membrane to the other. L-proline is pyrrolidine-2-carboxylic acid.

Identifier: GO:0015193
Parent terms: is a neutral L-amino acid transmembrane transporter activity; is a L-amino acid transmembrane transporter activity
Aspect: molecular function
Evidence codes: IBA biological aspect of ancestor; IEA electronic annotation

Genes annotated directly (3):
- SLC1A4 (solute carrier family 1 member 4): enables, IEA
- SLC6A7 (solute carrier family 6 member 7): enables, IEA
- SLC36A3 (solute carrier family 36 member 3): enables, IBA

Genes annotated directly: enables, IBA; IEA (4):
SLC36A1, SLC36A4, SLC36A2, SLC6A20
